GO term: neuropilin signaling pathway
Species: Rattus norvegicus
Database: Gene Ontology annotations
Description: The series of molecular signals initiated by an extracellular ligand binding to a neuropilin protein on the surface of a target cell, and ending with the regulation of a downstream cellular process, e.g. transcription.
Identifier: GO:0038189
Synonyms: Npn signaling
Parent terms: is a cell surface receptor signaling pathway
Child terms with annotated genes: VEGF-activated neuropilin signaling pathway (2)
Aspect: biological process
Evidence codes: IEA electronic annotation; ISO sequence orthology

Genes annotated directly (3):
- Abl1 (ABL proto-oncogene 1, non-receptor tyrosine kinase): involved in, IEA; ISO
- Cdc42 (cell division cycle 42): involved in, ISO
- Nrp1 (neuropilin 1): involved in, IEA; ISO

Further genes annotated to more specific terms (1):
Vegfa
